# spondyloepimetaphyseal dysplasia with joint laxity type 3

Organism: Danio rerio
Source: Alliance of Genome Resources disease annotations
Evidence codes: IEA electronic annotation

A spondyloepimetaphyseal dysplasia with joint laxity characterized by multiple joint dislocations at birth, severe joint laxity, scoliosis, gracile metacarpals and metatarsals, delayed bone age, and poorly ossified carpal and tarsal bones that has material basis in homozygous or compound heterozygous mutation in the EXOC6B gene on chromosome 2p13.2.

Associated genes (1):
- exoc6b (exocyst complex component 6B): implicated via orthology, IEA based on EXOC6B (Hsa)

Identifier: DOID:0112200
Synonyms: EXOC6B-RELATED CONDITION; SEMDJL3
Parent terms: is a autosomal recessive disease; is a spondyloepimetaphyseal dysplasia with joint laxity
